Trandolapril Metabolism Pathway
Homo sapiens, PathWhiz, Enrichment Map gene sets

Identifier: PW000575

Genes (1):
- ACE (angiotensin I converting enzyme)
